Organism: Pseudomonas aeruginosa PAO1
Source: Gene Ontology annotations
Aspect: molecular function
Evidence codes: IBA biological aspect of ancestor

Genes annotated directly (1):
- narJ (respiratory nitrate reductase subunit delta): enables, IBA

Further genes annotated to more specific terms (4):
PA2945, PA4604, PA5532, PA3481

GO term: metallochaperone activity
Binding to and delivering metal ions to a target protein.
Identifier: GO:0016530
Parent terms: is a molecular carrier activity
Child terms with annotated genes: ATP-dependent FeS chaperone activity (1); zinc chaperone activity (3)
